GO term: GDP catabolic process
Species: Canis lupus familiaris
Database: Gene Ontology annotations
Description: The chemical reactions and pathways resulting in the breakdown of GDP, guanosine 5'-diphosphate.
Identifier: GO:0046712
Synonyms: GDP breakdown; GDP catabolism; GDP degradation
Parent terms: is a purine ribonucleotide catabolic process; is a purine ribonucleoside diphosphate catabolic process; is a GDP metabolic process
Aspect: biological process
Evidence codes: IEA electronic annotation

Genes annotated directly (2):
- ENTPD4 (ectonucleoside triphosphate diphosphohydrolase 4): involved in, IEA
- NUDT18 (nudix hydrolase 18): involved in, IEA
